Pancreatic adenocarcinoma metastatic
Homo sapiens, DisGeNET, all sources

UMLS: C0861727
Class: Neoplastic Process

Score below 0.1, mostly text-mined (32):
MAPK8IP2, AKT1, BRCA2, C4BPA, CD44, CDK9, EGFR, GEM, GGT1, GUCY2C, IGF1, KRAS, NTSR1, PRNP, ROCK1, RPS15, SPINK1, PRDX2, TP53, TWIST1, UGT8, ABCB6, MSLN, DKK3, CARD14,
DIRAS1, MIR10A, GGTLC5P, GGTLC3, GGT2P, GGTLC4P, CCEPR
